# amiloride

Organism: Homo sapiens
Source: Harmonizome dataset GeneRIF Biological Term Annotations
Set type: biological term
Association: gene-biological term associations from literature-supported statements describing functions of genes
Measurement: association by literature curation

A monocarboxylic acid amide that is N-carbamimidoylpyrazine-2-carboxamide substituted by amino groups at positions 3 and 5 and a chloro group at position 6. (Chemical Entities of Biological Interest Ontology, CHEBI_2639)

Genes (7):
- SLC9A1 (solute carrier family 9 member A1)
- SCNN1B (sodium channel epithelial 1 subunit beta)
- PIK3CG (phosphatidylinositol-4,5-bisphosphate 3-kinase catalytic subunit gamma)
- ASIC1 (acid sensing ion channel subunit 1)
- TNFSF10 (TNF superfamily member 10)
- APAF1 (apoptotic peptidase activating factor 1)
- AKT1 (AKT serine/threonine kinase 1)
